# alkylglycerone-phosphate synthase activity

Organism: Escherichia coli K-12
Source: Gene Ontology annotations
Aspect: molecular function
Evidence codes: IEA electronic annotation

Catalysis of the reaction: 1-acyl-glycerone 3-phosphate + a long-chain alcohol = 1-alkyl-glycerone 3-phosphate + a long-chain acid anion.

Genes annotated directly (1):
- ygcU (putative FAD-containing dehydrogenase): enables, IEA

Identifier: GO:0008609
Parent terms: is a transferase activity, transferring alkyl or aryl (other than methyl) groups
